Organism: Homo sapiens
Source: miEAA, NPInter mature

microRNAs (3):
hsa-miR-216a-3p hsa-miR-874-3p hsa-miR-138-2-3p

microRNA set: NONHSAG010836
